alpha-1,4-glucan glucosyltransferase (UDP-glucose donor) activity
Mus musculus, Gene Ontology annotations

Catalysis of the reaction: [(1->4)-alpha-D-glucosyl](n) + UDP-alpha-D-glucose = [(1->4)-alpha-D-glucosyl](n+1) + H+ + UDP.

Identifier: GO:0004373
Synonyms: glycogen (starch) synthetase activity; glyucogen (starch) synthase activity
Parent terms: is a alpha-1,4-glucan glucosyltransferase (NDP-glucose donor) activity; is a UDP-glucosyltransferase activity
Aspect: molecular function
Evidence codes: EXP inferred from experiment; IBA biological aspect of ancestor; IDA direct assay; IEA electronic annotation; IEP expression pattern; IMP mutant phenotype; ISO sequence orthology; ISS sequence or structural similarity

Genes annotated directly (3):
- Epm2a (epilepsy, progressive myoclonic epilepsy, type 2 gene alpha): enables, IEP (part of glycogen metabolic process) PMID:18852261; IEP (part of carbohydrate phosphorylation) PMID:18852261
- Gys2 (glycogen synthase 2): enables, IDA (occurs in cytosol) PMID:23990365; EXP PMID:24982189; IMP PMID:31553910; IEA; 3 more
- Gys1 (glycogen synthase 1, muscle): enables, IMP PMID:15282316; IDA (part of glycogen biosynthetic process) PMID:20300197; IMP PMID:31693883; IEA; 3 more
